Organism: Rattus norvegicus
Source: Rat Genome Database disease ontology annotations
Evidence codes: ISO sequence orthology

Genes annotated directly (1):
- Nek10 (NIMA-related kinase 10): ISO from OMIM; ISO from ClinVar PMID:25741868

Disease: primary ciliary dyskinesia 44
A primary ciliary dyskinesia characterized by recurrent sinopulmonary infections, defective mucociliary clearance, short respiratory epithelial cell motile cilia with decreased motility, and absence of situs inversus that has material basis in homozygous or compound heterozygous mutation in the NEK10 gene on chromosome 3p24.1.
Identifier: DOID:0111851
Synonyms: CILD44; primary ciliary dyskinesia 44 without situs inversus
Parent terms: is a autosomal recessive disease; is a primary ciliary dyskinesia
